C1 non-peptidase homologs (C1-NPH)
Drosophila melanogaster, FlyBase gene groups

Identifier: FBgg0001486
Parent terms: subgroup of Cysteine-type non-peptidase homologs (C-NPH); subgroup of Peptidase family c1 (C1)

Members (4):
CG13423, CG6337, CG6357, Swim
